ITLN1 (Homo sapiens): relations recorded in curated interaction databases

ITLN1 interacts with ACSL1 (BioGRID) [PMID 33961781]; ANTXR1 (BioGRID) [PMID 33961781]; CCT2 (BioGRID) [PMID 33961781]; CDKAL1 (BioGRID) [PMID 33961781]; CLGN (BioGRID) [PMID 33961781]; COX20 (BioGRID) [PMID 33961781]; CPT1A (BioGRID) [PMID 33961781]; CYP2S1 (BioGRID) [PMID 33961781]; DCAF6 (BioGRID) [PMID 33961781]; DDX19B (BioGRID) [PMID 33961781]; DHRS7B (BioGRID) [PMID 33961781]; DNAJC12 (IntAct/BioGRID) [PMID 26186194, 28514442, 33961781]; ENDOG (IntAct/BioGRID) [PMID 26186194, 28514442, 33961781]; ERF (BioGRID) [PMID 33961781]; ERFE (BioGRID) [PMID 33961781]; ETV3 (BioGRID) [PMID 33961781]; GSK3B (BioGRID) [PMID 26186194]; HLTF (BioGRID) [PMID 33961781]; HSPA5 (IntAct/BioGRID) [PMID 26186194, 28514442, 33961781]; HSPD1 (BioGRID) [PMID 33961781]; ICAM1 (BioGRID) [PMID 33961781]; ITLN2 (IntAct/BioGRID) [PMID 26186194, 28514442, 33961781]; LRRC41 (BioGRID) [PMID 33961781]; LTF (HPRD) [PMID 11313366]; MYO19 (BioGRID) [PMID 33961781].
ITLN1 interacts with NACC1 (IntAct/BioGRID) [PMID 26186194, 28514442, 33961781]; PICALM (BioGRID) [PMID 26186194]; PISD (BioGRID) [PMID 33961781]; POLD3 (BioGRID) [PMID 33961781]; PRPS1 (BioGRID) [PMID 33961781]; RAB29 (BioGRID) [PMID 33961781]; RNASEH2A (BioGRID) [PMID 26186194]; RRAS (IntAct/BioGRID) [PMID 26186194, 28514442]; RUVBL1 (BioGRID) [PMID 33961781]; SENP5 (BioGRID) [PMID 33961781]; SETX (BioGRID) [PMID 33961781]; SFXN2 (BioGRID) [PMID 33961781]; SGPL1 (BioGRID) [PMID 33961781]; SLC25A3 (BioGRID) [PMID 33961781]; SLC25A4 (BioGRID) [PMID 33961781]; SLC25A40 (BioGRID) [PMID 33961781]; SLC25A6 (BioGRID) [PMID 33961781]; SLC7A11 (BioGRID) [PMID 33961781]; SMC1A (BioGRID) [PMID 33961781]; SP3 (BioGRID) [PMID 26186194, 33961781]; SRPRA (BioGRID) [PMID 33961781]; TCP1 (BioGRID) [PMID 33961781]; TIMMDC1 (BioGRID) [PMID 33961781]; TIPRL (IntAct/BioGRID) [PMID 28514442, 33961781]; TMEM207 (IntAct) [PMID 26819645].
ITLN1 interacts with TMEM263 (BioGRID) [PMID 33961781]; TUBA1A (BioGRID) [PMID 33961781]; TUBA1C (BioGRID) [PMID 33961781]; TUBA4A (BioGRID) [PMID 33961781]; TUBB (BioGRID) [PMID 33961781]; TUBB3 (BioGRID) [PMID 33961781]; TUBB4A (BioGRID) [PMID 33961781]; TUBB8 (BioGRID) [PMID 33961781].